Otx2 (orthodenticle homeobox 2)
Mus musculus, TFLink, small-scale evidence

Targets (6):
- Tyrp1 (tyrosinase-related protein 1): chromatin immunoprecipitation assay, inferred by curator [GTRD, TRRUST]; PMID 29087512, 12663655, 27924024
- Nkx2-2 (NK2 homeobox 2): chromatin immunoprecipitation assay, inferred by curator [GTRD, TRRUST]; PMID 29087512, 15105370, 27924024
- Gnrh1 (gonadotropin releasing hormone 1): chromatin immunoprecipitation assay, inferred by curator [GTRD, TRRUST]; PMID 27924024, 29087512, 19401468, 22761896
- Tyr (tyrosinase): chromatin immunoprecipitation assay, inferred by curator [GTRD, TRRUST]; PMID 29087512, 12663655, 27924024
- Fgf15 (fibroblast growth factor 15): chromatin immunoprecipitation assay, inferred by curator [GTRD, TRRUST]; PMID 29087512, 12915315, 27924024
- Crx (cone-rod homeobox): chromatin immunoprecipitation assay, inferred by curator [GTRD, TRRUST]; PMID 29087512, 27924024, 16363664
